Organism: Rattus norvegicus
Source: miEAA, GO Annotations indirect mature

microRNAs (2):
rno-miR-34a-3p, rno-miR-34a-5p

microRNA set: regulation of epithelial cell proliferation involved in prostate gland development (GO:0060768)
